Phenotype: resistance to chemicals: decreased (glycerol)
Species: Candida albicans SC5314
Database: Candida Genome Database phenotype annotations
Parent terms: is a resistance to chemicals: decreased

Genes whose perturbation gives this phenotype (3):
- ERG2 (C-8 sterol isomerase): null, homozygous diploid, classical genetics PMID:26231054
- ERG24 (delta(14)-sterol reductase): null, homozygous diploid, classical genetics PMID:26231054
- VMA2 (H(+)-transporting V1 sector ATPase subunit B): repressible, heterozygous diploid, classical genetics, repressing conditions (doxycycline) PMID:25038082
